Gene list: MP:0000034 abnormal inner ear vestibule morphology
Species: Mus musculus
Database: Enrichr library MGI Mammalian Phenotype 2017
Set type: genes associated with a phenotype

Genes (24):
Dlx5, Atp2b2, Ntrk2, Fgf3, Pax2, Tbx10, Hmx2, Hes5, Slc12a2, Fgf10, Pou4f3, KCNE1B, Slc26a4, Myo6, Six1, Kcnq1, Grxcr1, Lama2, Myo7a, Hoxa1, Ap3d1, Naglu, Espn, Lmx1a
